troglitazone TTD 00011580
Homo sapiens, Enrichr library DSigDB

Set type: genes related to a drug: targets, kinase assay hits, perturbation signatures and literature links
Resource: http://tanlab.ucdenver.edu/DSigDB/DSigDBv1.0/

Genes (12):
- CYP1A2 (cytochrome P450 family 1 subfamily A member 2)
- CYP3A4 (cytochrome P450 family 3 subfamily A member 4)
- CYP19A1 (cytochrome P450 family 19 subfamily A member 1)
- CYP2C9 (cytochrome P450 family 2 subfamily C member 9)
- HSPB1 (heat shock protein family B (small) member 1)
- CYP2C19 (cytochrome P450 family 2 subfamily C member 19)
- ALOX15B (arachidonate 15-lipoxygenase type B)
- NFE2L2 (NFE2 like bZIP transcription factor 2)
- CYP2D6 (cytochrome P450 family 2 subfamily D member 6 (gene/pseudogene))
- TDP1 (tyrosyl-DNA phosphodiesterase 1)
- ESR1 (estrogen receptor 1)
- PPARG (peroxisome proliferator activated receptor gamma)
